# acid-amino acid ligase activity

Organism: Danio rerio
Source: Gene Ontology annotations
Aspect: molecular function
Evidence codes: IEA electronic annotation

Catalysis of the ligation of an acid to an amino acid via a carbon-nitrogen bond, with the concomitant hydrolysis of the diphosphate bond in ATP or a similar triphosphate.

Genes annotated directly (1):
- fpgs (folylpolyglutamate synthase): enables, IEA

Further genes annotated to more specific terms (10):
cep41, ttll9, ttll4, si:dkey-261j15.2, ttll3, paics, tpgs1, ttll6, ift70, ttll1

Identifier: GO:0016881
Synonyms: peptide synthase activity
Parent terms: is a ligase activity, forming carbon-nitrogen bonds
Child terms with annotated genes: tetrahydrofolylpolyglutamate synthase activity (1); phosphoribosylaminoimidazolesuccinocarboxamide synthase activity (2); protein-glycine ligase activity (2); protein-glutamic acid ligase activity (6)
